Organism: Bos taurus
Source: Gene Ontology annotations
Aspect: biological process
Evidence codes: IBA biological aspect of ancestor; IEA electronic annotation; ISS sequence or structural similarity

Genes annotated directly (2):
- FSHB (follicle stimulating hormone subunit beta): involved in, IBA
- FSHR (follicle stimulating hormone receptor): involved in, IBA; IEA; ISS

GO term: follicle-stimulating hormone signaling pathway
A G protein-coupled receptor signaling pathway initiated by follicle-stimulating hormone binding to its receptor on the surface of a target cell, and ending with the regulation of a downstream cellular process.
Identifier: GO:0042699
Synonyms: follicle stimulating hormone signaling pathway; follicle stimulating hormone signalling pathway; follicle-stimulating hormone signalling pathway
Parent terms: is a G protein-coupled receptor signaling pathway; is a ovulation cycle process; part of ovarian follicle development
